Phenotype: abnormal metastatic potential
Species: Mus musculus
Database: Mouse Genome Informatics, Mammalian Phenotype annotations of single-gene genotypes
Description: altered likelihood of a tumor cell spreading from the site of the initial tumor formation and forming a secondary tumor at another site not directly connected with it
Identifier: MP:0000858
Synonyms: alteration in metastasis potential; altered metastatic potential; change in metastasis potential; change in potential to develop metastases
Parent terms: is a abnormal tumor pathology
Child terms with annotated genes: increased metastatic potential (31); decreased metastatic potential (29)

Genes whose perturbation gives this phenotype (2):
- Lyst (lysosomal trafficking regulator): Lyst<bg-2J>/Lyst<bg-2J> PMID:8605727
- Pten (phosphatase and tensin homolog): Pten<tm1.1Hwu>/Pten<+> PMID:16818619

Further genes annotated to more specific terms (57):
- Anxa1 (annexin A1)
- Apc (APC, WNT signaling pathway regulator)
- Atf2 (activating transcription factor 2)
- Atf3 (activating transcription factor 3)
- Braf (B-Raf proto-oncogene, serine/threonine kinase)
- Ccdc80 (coiled-coil domain containing 80)
- Ccm2l (cerebral cavernous malformation 2-like)
- Cd1 (CD1 antigen complex)
- Cd226 (CD226 antigen)
- Cd96 (CD96 antigen)
- Cdkn1a (cyclin dependent kinase inhibitor 1A)
- Cdkn2a (cyclin dependent kinase inhibitor 2A)
- Cst3 (cystatin C)
- Cxcr2 (C-X-C motif chemokine receptor 2)
- Cybb (cytochrome b-245, beta polypeptide)
- E2f1 (E2F transcription factor 1)
- Epha2 (Eph receptor A2)
- Fasl (Fas ligand)
- Fbln5 (fibulin 5)
- Fos (Fos proto-oncogene, AP-1 transcription factor subunit)
- Fut7 (fucosyltransferase 7)
- Hcst (hematopoietic cell signal transducer)
- Hic1 (hypermethylated in cancer 1)
- Hmgn1 (high mobility group nucleosomal binding domain 1)
- Htatip2 (HIV-1 Tat interactive protein 2)
- Id1 (inhibitor of DNA binding 1, HLH protein)
- Ifng (interferon gamma)
- Ifngr1 (interferon gamma receptor 1)
- Il1a (interleukin 1 alpha)
- Il1b (interleukin 1 beta)
- Il5 (interleukin 5)
- Il5ra (interleukin 5 receptor, alpha)
- Itgal (integrin alpha L)
- Jam3 (junction adhesion molecule 3)
- Lep (leptin)
- Lepr (leptin receptor)
- Mcm3 (minichromosome maintenance complex component 3)
- Mgat5 (mannoside acetylglucosaminyltransferase 5)
- Mmp9 (matrix metallopeptidase 9)
- Msmb (beta-microseminoprotein)
- Nbeal2 (neurobeachin-like 2)
- Plau (plasminogen activator, urokinase)
- Pld1 (phospholipase D1)
- Rb1 (RB transcriptional corepressor 1)
- Rhoj (ras homolog family member J)
- Rnf19b (ring finger protein 19B)
- Saa (serum amyloid A cluster)
- Sell (selectin, lymphocyte)
- Smad3 (SMAD family member 3)
- Stab2 (stabilin 2)
- Stat6 (signal transducer and activator of transcription 6)
- Tmem219 (transmembrane protein 219)
- Tnfrsf10b (tumor necrosis factor receptor superfamily, member 10b)
- Tom1l2 (target of myb1-like 2 (chicken))
- Tpx2 (TPX2, microtubule-associated)
- Trp53 (transformation related protein 53)
- Vegfd (vascular endothelial growth factor D)
